GO term: mismatch repair complex
Species: Macaca mulatta
Database: Gene Ontology annotations
Description: Any complex formed of proteins that act in mismatch repair.
Identifier: GO:0032300
Parent terms: is a protein-containing complex; part of intracellular anatomical structure
Child terms with annotated genes: MutSalpha complex (2); MutSbeta complex (2); MutLalpha complex (2); MutLbeta complex (2); MutLgamma complex (2)
Aspect: cellular component
Evidence codes: IBA biological aspect of ancestor; IEA electronic annotation

Genes annotated directly (4):
- MLH1 (mutL homolog 1): part of, IEA
- MLH3 (mutL homolog 3): part of, IBA; IEA
- PMS1 (PMS1 homolog 1, mismatch repair system component): part of, IEA; IBA
- PMS2 (PMS1 homolog 2, mismatch repair system component): part of, IEA

Further genes annotated to more specific terms (3):
MSH3, MSH6, MSH2
